# oxidoreductase activity, acting on the CH-OH group of donors, oxygen as acceptor

Organism: Arabidopsis thaliana
Source: Gene Ontology annotations
Aspect: molecular function
Evidence codes: IBA biological aspect of ancestor; IDA direct assay; IEA electronic annotation

Catalysis of an oxidation-reduction (redox) reaction in which a CH-OH group acts as a hydrogen or electron donor and reduces an oxygen molecule.

Genes annotated directly (5):
- AT4G20830 (FAD-binding Berberine family protein): enables, IDA PMID:29396998; IBA
- GLDH (L-galactono-1,4-lactone dehydrogenase): enables, IEA
- AT1G01980 (FAD-binding Berberine family protein): enables, IDA PMID:29396998; IBA
- AT4G20840 (FAD-binding Berberine family protein): enables, IDA PMID:29396998; IBA
- AT1G11770 (FAD-binding Berberine family protein): enables, IDA PMID:29396998; IBA

Genes annotated directly: enables, IBA (23):
AT1G26380, AT1G26390, AT1G26400, AT1G26410, AT1G26420, AT1G30700, AT1G30710, AT1G30720, AT1G30730, AT1G30740, AT1G30760, AT1G34575, AT2G34810, AT4G20800, AT4G20820, AT4G20860, AT5G44360, AT5G44380, AT5G44390, AT5G44400, AT5G44410, AT5G44440, MEE23

Further genes annotated to more specific terms (17):
- AT1G03990 (Long-chain fatty alcohol dehydrogenase family protein)
- AT1G19900 (glyoxal oxidase-related protein)
- AT4G19380 (Long-chain fatty alcohol dehydrogenase family protein)
- AT4G28570 (Long-chain fatty alcohol dehydrogenase family protein)
- FAO3 (fatty alcohol oxidase 3)
- GOX1 (Aldolase-type TIM barrel family protein)
- GOX2 (Aldolase-type TIM barrel family protein)
- GOX3 (Aldolase-type TIM barrel family protein)
- GulLO1 (D-arabinono-1,4-lactone oxidase family protein)
- GulLO2 (D-arabinono-1,4-lactone oxidase family protein)
- GulLO3 (D-arabinono-1,4-lactone oxidase family protein)
- GulLO4 (D-arabinono-1,4-lactone oxidase family protein)
- GulLO5 (D-arabinono-1,4-lactone oxidase family protein)
- GulLO6 (D-arabinono-1,4-lactone oxidase family protein)
- GulLO7 (FAD-dependent oxidoreductase family protein)
- HAOX1 (Aldolase-type TIM barrel family protein)
- HAOX2 (Aldolase-type TIM barrel family protein)

Identifier: GO:0016899
Parent terms: is a oxidoreductase activity, acting on CH-OH group of donors
Child terms with annotated genes: D-arabinono-1,4-lactone oxidase activity (8); (S)-2-hydroxy-acid oxidase activity (5); galactose oxidase activity (1); long-chain-alcohol oxidase activity (4); alcohol oxidase activity (3); L-gulonolactone oxidase activity (7)
